GO term: hypothalamus development
Species: Gallus gallus
Database: Gene Ontology annotations
Description: The progression of the hypothalamus region of the forebrain, from its initial formation to its mature state.
Identifier: GO:0021854
Parent terms: is a animal gross anatomical part developmental process; part of diencephalon development; part of limbic system development
Child terms with annotated genes: hypothalamus cell migration (3); hypothalamus cell differentiation (3)
Aspect: biological process
Evidence codes: IEA electronic annotation; ISS sequence or structural similarity

Genes annotated directly (4):
- BLOC1S6 (biogenesis of lysosomal organelles complex 1 subunit 6): involved in, IEA
- CTNNB1 (catenin beta 1): involved in, IEA
- SOX3 (SRY-box 3): involved in, ISS
- UQCRQ (ubiquinol-cytochrome c reductase complex III subunit VII): involved in, IEA

Further genes annotated to more specific terms (4):
- FOXB1 (forkhead box B1)
- NRP2 (neuropilin 2)
- PRDM13 (PR/SET domain 13)
- SEMA3E (semaphorin 3E)
